Gastric carcinoma-associated antigen MG7 (MG7)
Therapeutic Target Database, clinical trial target

Synonyms: MG7-Ag

Drugs by highest clinical status
Phase 1/2: MG7-CART (car-t-cell-therapy)
